Sorex camtschatica: curated Gene Ontology annotations
Source: UniProt-GOA
Evidence codes: ISS sequence or structural similarity

mitochondrial inner membrane (cellular component, GO:0005743)
- MT-CYB (Cytochrome b): located in, ISS
